Relations of Homo sapiens CDS1 in MSigDB transcription factor motif sets, through Pathway Commons

CDS1 has its expression controlled by ATF2; ATF3; CREB1; JUN; TCF3.